INSRR (insulin receptor related receptor)
Homo sapiens, KEA3, STRING.bind library

Content: physical partners from STRING

Interacting proteins (56):
CBLC PIK3CG EGFR PDZD2 TIE1 IGF1 CRK INS LNX1 GRB2 PTPN11 PIK3CB A1BG-AS1 MST1R PIK3R2 GRAP2 GRAP FLT4 ERBB2 PIK3R1 IRS4 SHC1 BIRC6 IGDCC3 ERBB4
STYK1 SGK3 KRT27 PIK3CD IGF2 PIK3R3 SHC2 GRID2IP CRKL IRS1 TNS3 CLINT1 GRAPL PIK3CA SHC3 ARF6 IRS2 MAGI3 PATJ SHC4 DLG5 CBLB TNS2 CASK TNS1
MET PTPN6 CBL ARL15 INS-IGF2 ERBB3
